Organism: Drosophila melanogaster
Source: Gene Ontology annotations
Aspect: biological process
Evidence codes: IMP mutant phenotype; TAS traceable author statement

Genes annotated directly (3):
- Cdc42 (Cell division cycle 42): involved in, IMP PMID:12490550
- pk (prickle): involved in, TAS PMID:12414186
- SuUR (Suppressor of Under-Replication): involved in, IMP PMID:30277458

Further genes annotated to more specific terms (20):
Parg, ord, Nup214, CG6766, Cog7, CG11857, boi, chic, Rok, ihog, Parp1, Act5C, tum, KdelR, pbl, zip, dally, dia, pav, mbo

GO term: maintenance of protein location
Any process in which a protein is maintained in a location and prevented from moving elsewhere. These include sequestration, stabilization to prevent transport elsewhere and the active retrieval of proteins that do move away.
Identifier: GO:0045185
Parent terms: is a maintenance of location; part of intracellular protein localization
Child terms with annotated genes: maintenance of protein location in cell (17); maintenance of protein location in extracellular region (3)
